abnormal circulating interleukin-1 beta level
Mus musculus, Mouse Genome Informatics, Mammalian Phenotype annotations of single-gene genotypes

anomaly in the amount in the blood of an interleukin-1 subtype that is synthesized as an inactive membrane-bound pro-protein on monocytes, macrophages and other cells; proteolytic processing of the precursor form by caspase 1 results in release of the active form of interleukin-1beta from the membrane

Identifier: MP:0008640
Synonyms: abnormal circulating catabloin level; abnormal circulating IL-1 beta level; abnormal circulating IL-1b level; abnormal circulating Il1b level
Parent terms: is a abnormal circulating interleukin-1 level
Child terms with annotated genes: increased circulating interleukin-1 beta level (38); decreased circulating interleukin-1 beta level (25)

Genes whose perturbation gives this phenotype (1):
- Mep1a (meprin 1 alpha): Mep1a<tm1Bond>/Mep1a<tm1Bond> PMID:18971209

Further genes annotated to more specific terms (59):
- Hectd3 (HECT domain E3 ubiquitin protein ligase 3)
- Ncoa3 (nuclear receptor coactivator 3)
- Rubcn (RUN domain and cysteine-rich domain containing, Beclin 1-interacting protein)
- Jmjd8 (jumonji domain containing 8)
- Il27ra (interleukin 27 receptor, alpha)
- Pilrb1 (paired immunoglobin-like type 2 receptor beta 1)
- Slc15a4 (solute carrier family 15, member 4)
- F3 (coagulation factor III, tissue factor)
- Pycard (PYD and CARD domain containing)
- Cybb (cytochrome b-245, beta polypeptide)
- Prf1 (perforin 1 (pore forming protein))
- Parp1 (poly (ADP-ribose) polymerase family, member 1)
- Tnfaip8l2 (tumor necrosis factor, alpha-induced protein 8-like 2)
- Pcsk1 (proprotein convertase subtilisin/kexin type 1)
- Thbd (thrombomodulin)
- Colgalt2 (collagen beta(1-O)galactosyltransferase 2)
- Timd4 (T cell immunoglobulin and mucin domain containing 4)
- Il1r1 (interleukin 1 receptor, type I)
- Gbp5 (guanylate binding protein 5)
- Mir146 (microRNA 146)
- Mtfmt (mitochondrial methionyl-tRNA formyltransferase)
- Ifit2 (interferon-induced protein with tetratricopeptide repeats 2)
- Brd2 (bromodomain containing 2)
- Tnf (tumor necrosis factor)
- Nfkbib (nuclear factor of kappa light polypeptide gene enhancer in B cells inhibitor, beta)
- Nfe2l2 (nuclear factor, erythroid derived 2, like 2)
- Sectm1a (secreted and transmembrane 1A)
- Nlrp3 (NLR family, pyrin domain containing 3)
- Tnfrsf1a (tumor necrosis factor receptor superfamily, member 1a)
- Peli2 (pellino 2)
- Yod1 (YOD1 deubiquitinase)
- Trim31 (tripartite motif-containing 31)
- Rab27a (RAB27A, member RAS oncogene family)
- C3ar1 (complement component 3a receptor 1)
- Ctse (cathepsin E)
- Ifngr1 (interferon gamma receptor 1)
- Ccdc92 (coiled-coil domain containing 92)
- Il10ra (interleukin 10 receptor, alpha)
- Mefv (Mediterranean fever)
- Il6ra (interleukin 6 receptor, alpha)
- Il1b (interleukin 1 beta)
- Lacc1 (laccase domain containing 1)
- Casp4 (caspase 4, apoptosis-related cysteine peptidase)
- Atg16l1 (autophagy related 16 like 1)
- Tlr2 (toll-like receptor 2)
- Socs2 (suppressor of cytokine signaling 2)
- Ifi204 (interferon activated gene 204)
- Vsig4 (V-set and immunoglobulin domain containing 4)
- Stx11 (syntaxin 11)
- Il10 (interleukin 10)
- Ptpn6 (protein tyrosine phosphatase, non-receptor type 6)
- Lif (leukemia inhibitory factor)
- Ldlr (low density lipoprotein receptor)
- Gt(ROSA)26Sor (gene trap ROSA 26, Philippe Soriano)
- Prkce (protein kinase C, epsilon)
- Smg1 (SMG1 nonsense mediated mRNA decay associated PI3K related kinase)
- Dusp11 (dual specificity phosphatase 11 (RNA/RNP complex 1-interacting))
- Tbk1 (TANK-binding kinase 1)
- Adamdec1 (ADAM-like, decysin 1)
